# motor trigeminal nucleus

Organism: Homo sapiens
Source: Harmonizome dataset TISSUES Text-mining Tissue Protein Expression Evidence Scores
Set type: tissue
Association: protein-tissue associations from automated text-mining of biomedical literature
Measurement: association by text-mining

Genes (50):
- PSMC3 (proteasome 26S subunit, ATPase 3)
- FGF9 (fibroblast growth factor 9)
- ARL6IP5 (ARF like GTPase 6 interacting protein 5)
- HOXA3 (homeobox A3)
- KCNJ4 (potassium inwardly rectifying channel subfamily J member 4)
- ADRA2C (adrenoceptor alpha 2C)
- SLC1A1 (solute carrier family 1 member 1)
- HOXB1 (homeobox B1)
- FGF5 (fibroblast growth factor 5)
- TNR (tenascin R)
- TRPV2 (transient receptor potential cation channel subfamily V member 2)
- FAT1 (FAT atypical cadherin 1)
- BCAN (brevican)
- KCNJ12 (potassium inwardly rectifying channel subfamily J member 12)
- EDN2 (endothelin 2)
- NPR3 (natriuretic peptide receptor 3)
- ATOH1 (atonal bHLH transcription factor 1)
- TXNL4B (thioredoxin like 4B)
- CHRM2 (cholinergic receptor muscarinic 2)
- P2RX1 (purinergic receptor P2X 1)
- IL1R1 (interleukin 1 receptor type 1)
- CHAT (choline O-acetyltransferase)
- DBH (dopamine beta-hydroxylase)
- IARS1 (isoleucyl-tRNA synthetase 1)
- CCK (cholecystokinin)
- CHRNA4 (cholinergic receptor nicotinic alpha 4 subunit)
- TRH (thyrotropin releasing hormone)
- ESR2 (estrogen receptor 2)
- IGF2R (insulin like growth factor 2 receptor)
- FGF10 (fibroblast growth factor 10)
- SCN10A (sodium voltage-gated channel alpha subunit 10)
- HSF1 (heat shock transcription factor 1)
- BCS1L (BCS1 ubiquinol-cytochrome c reductase complex chaperone)
- SLC17A6 (solute carrier family 17 member 6)
- CALCA (calcitonin related polypeptide alpha)
- MARCHF7 (membrane associated ring-CH-type finger 7)
- EDN3 (endothelin 3)
- VCAN (versican)
- CDK5 (cyclin dependent kinase 5)
- CBL (Cbl proto-oncogene)
- TAC1 (tachykinin precursor 1)
- CAMP (cathelicidin antimicrobial peptide)
- RYR1 (ryanodine receptor 1)
- CALM2 (calmodulin 2)
- CALM1 (calmodulin 1)
- CALM3 (calmodulin 3)
- FGF7 (fibroblast growth factor 7)
- NPS (neuropeptide S)
- NPY (neuropeptide Y)
- PENK (proenkephalin)
